Kinase: PDPK1 (3-phosphoinositide dependent protein kinase 1)
Species: Homo sapiens
Database: KEA3, Cheng.KSIN library
Content: kinase-substrate interactions compiled by Cheng and colleagues

Substrates (51):
- AKT2 (AKT serine/threonine kinase 2)
- HNRNPK (heterogeneous nuclear ribonucleoprotein K)
- FLT1 (fms related receptor tyrosine kinase 1)
- MAP2K2 (mitogen-activated protein kinase kinase 2)
- MDM2 (MDM2 proto-oncogene)
- ASCC1 (activating signal cointegrator 1 complex subunit 1)
- MDM4 (MDM4 regulator of p53)
- EEF1D (eukaryotic translation elongation factor 1 delta)
- MAPK7 (mitogen-activated protein kinase 7)
- AKT1 (AKT serine/threonine kinase 1)
- CTTN (cortactin)
- PKN1 (protein kinase N1)
- AKT3 (AKT serine/threonine kinase 3)
- ITGB3 (integrin subunit beta 3)
- MAPK12 (mitogen-activated protein kinase 12)
- CSDE1 (cold shock domain containing E1)
- NOC2L (NOC2 like nucleolar associated transcriptional repressor)
- PRKAR1A (protein kinase cAMP-dependent type I regulatory subunit alpha)
- HDLBP (high density lipoprotein binding protein)
- RPA1 (replication protein A1)
- SGK2 (serum/glucocorticoid regulated kinase 2)
- PDHA1 (pyruvate dehydrogenase E1 subunit alpha 1)
- YWHAH (tyrosine 3-monooxygenase/tryptophan 5-monooxygenase activation protein eta)
- EIF4ENIF1 (eukaryotic translation initiation factor 4E nuclear import factor 1)
- FGR (FGR proto-oncogene, Src family tyrosine kinase)
- SGK3 (serum/glucocorticoid regulated kinase family member 3)
- ASAP3 (ArfGAP with SH3 domain, ankyrin repeat and PH domain 3)
- NIPBL (NIPBL cohesin loading factor)
- SGK1 (serum/glucocorticoid regulated kinase 1)
- HLCS (holocarboxylase synthetase)
- PKN2 (protein kinase N2)
- EPAS1 (endothelial PAS domain protein 1)
- EIF4A3 (eukaryotic translation initiation factor 4A3)
- TRIP10 (thyroid hormone receptor interactor 10)
- PDS5A (PDS5 cohesin associated factor A)
- TBC1D22A (TBC1 domain family member 22A)
- SMAD4 (SMAD family member 4)
- ZAP70 (zeta chain of T cell receptor associated protein kinase 70)
- PRKCE (protein kinase C epsilon)
- EIF4H (eukaryotic translation initiation factor 4H)
- MLX (MAX dimerization protein MLX)
- ASAP2 (ArfGAP with SH3 domain, ankyrin repeat and PH domain 2)
- BMX (BMX non-receptor tyrosine kinase)
- XPO1 (exportin 1)
- MAP2K1 (mitogen-activated protein kinase kinase 1)
- EIF2AK2 (eukaryotic translation initiation factor 2 alpha kinase 2)
- PRKCZ (protein kinase C zeta)
- RPS6KB1 (ribosomal protein S6 kinase B1)
- PDLIM5 (PDZ and LIM domain 5)
- SMAD7 (SMAD family member 7)
- PAK1 (p21 (RAC1) activated kinase 1)
